# Congenital Microtia

Organism: Homo sapiens
Source: Rat Genome Database disease ontology annotations
Evidence codes: EXP inferred from experiment; IAGP association of genotype and phenotype

Malformation of external portion of EAR AURICLE.

Genes annotated directly (41):
- ASH1L (ASH1 like histone lysine methyltransferase): IAGP from ClinVar PMID:25741868
- ASXL1 (ASXL transcriptional regulator 1): IAGP from ClinVar PMID:25741868
- ASXL2 (ASXL transcriptional regulator 2): IAGP from ClinVar PMID:27693232
- BPTF (bromodomain PHD finger transcription factor): IAGP from ClinVar PMID:25741868
- CENPF (centromere protein F): IAGP from ClinVar PMID:25741868
- CEP41 (centrosomal protein 41): IAGP from ClinVar PMID:22246503
- CHD7 (chromodomain helicase DNA binding protein 7): IAGP from ClinVar; IAGP from ClinVar PMID:16400610; IAGP from ClinVar PMID:17684005
- CREBBP (CREB binding lysine acetyltransferase): IAGP from ClinVar; IAGP from ClinVar PMID:25741868
- CUL4B (cullin 4B): IAGP from ClinVar PMID:17236139
- EHMT1 (euchromatic histone lysine methyltransferase 1): IAGP from ClinVar PMID:15805155
- EP300 (EP300 lysine acetyltransferase): IAGP from ClinVar PMID:25741868
- FGD1 (FYVE, RhoGEF and PH domain containing 1): IAGP from ClinVar PMID:11093277
- FGFR1 (fibroblast growth factor receptor 1): IAGP from ClinVar PMID:16757108
- FGFR2 (fibroblast growth factor receptor 2): IAGP from ClinVar; IAGP from ClinVar PMID:16501574
- GLS (glutaminase): IAGP from ClinVar PMID:25741868
- HOXA2 (homeobox A2): IAGP PMID:18394579
- IQSEC2 (IQ motif and Sec7 domain ArfGEF 2): IAGP from ClinVar PMID:28492532
- ITPR1 (inositol 1,4,5-trisphosphate receptor type 1): IAGP from ClinVar PMID:25741868
- KMT2A (lysine methyltransferase 2A): IAGP from ClinVar; IAGP from ClinVar PMID:22795537; IAGP from ClinVar PMID:25741868
- MN1 (MN1 proto-oncogene, transcriptional regulator): IAGP from ClinVar PMID:25741868
- MYCN (MYCN proto-oncogene, bHLH transcription factor): IAGP from ClinVar PMID:25741868
- NADK2 (NAD kinase 2, mitochondrial): IAGP from ClinVar PMID:25741868
- NF1 (neurofibromin 1): IAGP from ClinVar PMID:10712197
- NIPBL (NIPBL cohesin loading factor): IAGP from ClinVar PMID:25741868
- NUBPL (NUBP iron-sulfur cluster assembly factor, mitochondrial): IAGP from ClinVar PMID:20818383; IAGP from ClinVar PMID:23553477
- PEX6 (peroxisomal biogenesis factor 6): IAGP from ClinVar PMID:15542397; IAGP from ClinVar PMID:19877282
- PRKRA (protein activator of interferon induced protein kinase EIF2AK2): EXP from CTD PMID:25554729
- PUS7 (pseudouridine synthase 7): IAGP from ClinVar PMID:25741868
- RARA (retinoic acid receptor alpha): IAGP from ClinVar PMID:15193451
- RYBP (RING1 and YY1 binding protein): IAGP from ClinVar PMID:25741868
- SCN8A (sodium voltage-gated channel alpha subunit 8): IAGP from ClinVar PMID:25741868
- SETD5 (SET domain containing 5): IAGP from ClinVar PMID:25741868
- SLC12A2 (solute carrier family 12 member 2): IAGP from ClinVar PMID:25741868
- STAG2 (STAG2 cohesin complex component): IAGP from ClinVar; IAGP from ClinVar PMID:28492532
- TRIO (trio Rho guanine nucleotide exchange factor): IAGP from ClinVar; IAGP from ClinVar PMID:25741868
- TRPC5 (transient receptor potential cation channel subfamily C member 5): IAGP from ClinVar PMID:25741868
- UBE3B (ubiquitin protein ligase E3B): IAGP from ClinVar PMID:23687348; IAGP from ClinVar PMID:25741868
- ZBTB10 (zinc finger and BTB domain containing 10): IAGP from ClinVar PMID:25741868
- ZMIZ1 (zinc finger MIZ-type containing 1): IAGP from ClinVar PMID:25741868
- ZMYM3 (zinc finger MYM-type containing 3): IAGP from ClinVar PMID:25741868
- ZNF532 (zinc finger protein 532): IAGP from ClinVar PMID:25741868

Genes annotated directly: IAGP from ClinVar (5):
CSNK2B, FAT4, HCFC1, NSUN2, PIEZO2

Further genes annotated to more specific terms (17):
- HOXA1 (homeobox A1)
- GINS3 (GINS complex subunit 3)
- FGF3 (fibroblast growth factor 3)
- SZT2 (SZT2 subunit of KICSTOR complex)
- MCM5 (minichromosome maintenance complex component 5)
- ORC1 (origin recognition complex subunit 1)
- CDC45 (cell division cycle 45)
- CDC6 (cell division cycle 6)
- BMP5 (bone morphogenetic protein 5)
- CDT1 (chromatin licensing and DNA replication factor 1)
- ORC4 (origin recognition complex subunit 4)
- DONSON (DNA replication fork stabilization factor DONSON)
- GMNN (geminin DNA replication inhibitor)
- MCM7 (minichromosome maintenance complex component 7)
- HSPA9 (heat shock protein family A (Hsp70) member 9)
- MCM3 (minichromosome maintenance complex component 3)
- ORC6 (origin recognition complex subunit 6)

Identifier: DOID:9001502
Synonyms: Anotia; Anotias; Congenital Microtias; microtia; microtias
Parent terms: is a auditory system disease; is a Congenital Abnormalities
Child terms with annotated genes: Meier-Gorlin syndrome (15); Microtia-Anotia (1); Microtia, Hearing Impairment, and Cleft Palate (1); Congenital Deafness with Inner Ear Agenesis, Microtia, and Microdontia (1); EVEN-PLUS SYNDROME (1)
